Transcription factor: ZNF480 (zinc finger protein 480)
Species: Homo sapiens
Database: ChEA3 tissue library, endocrine glands
Content: genes co-expressed with the factor in samples of this tissue

Co-expressed genes (300):
LCLAT1, SHPRH, INTU, RALGAPA1, KIAA0825, DDHD1, TIGD1, RP11-124L9.2, FBXO15, WDR7, BIRC6, CHD9, CPLANE1, DMXL1, ERVW-1, RP11-749H20.3, EFCAB6, B4GALNT2, FAM228B, CFAP69, NOPCHAP1, MON2, ERCC6, ALMS1, CAPS2,
BLTP1, USP34, PBRM1, CCDC169, AC008072.1, HERC1, ARID1B, SETX, HECTD1, BAZ2B, ADAM32, KMT2C, N4BP2, ATP9B, RANBP2, ZNF471, FAM185A, VPS13D, FER, TRAPPC3L, ZNF91, DENND4C, AKR1B15, BRD10, CFLAR,
RPAP2, FGF13, SCAF11, PCM1, SMG1P3, CHD6, WDFY3, STK33, FCRL5, CAPN7, YBX1P3, TUT4, FRK, UTRN, ZBTB20, AP002962.1, ADGB, PPP6R3, EFHC1, TNRC6B, VPS13C, RP1-76C18.1, SMG1P1, SMG1P5, AC006994.1,
AP000769.1, KIAA1328, SMAD2, USP9X, AC024560.3, RAB11FIP1P1, DICER1, ZNF407, NSD1, AC003989.4, CEP350, SZT2, HLA-DPB2, MYO9A, RGPD5, RPL17P17, MTR, SYNE2, BPTF, ANKRD20A19P, CCDC122, VPS8, SLC22A25, HECTD4, NBEAL1,
REL, CCDC144A, MDN1, ANKRD36B, AC124312.1, VPS13A, NF1, SPTLC3, ANKRD36C, UBE2CP1, UGGT2, CYP51A1P3, ANKRD36, RIF1, EVI5, OMG, ZNF37A, MYCBP2, DDX10P1, UBN2, ZNF772, ROCK2, ASPA, DYNAP, ZNF782,
BDP1, HTR1DP1, UBE3A, PHB1P6, NIPBL, POTEC, MKRN5P, UBR3, NCOR1, SNRPGP18, CEP192, RANBP17, CCDC7, FAT4, TOGARAM1, RABGAP1L, RP11-320P11.1, GOLGB1, RP11-289A15.1, SCAF8, REST, PATJ, MACF1, ZNF460, MYORG,
RP11-98J23.1, ACSM2A, CEP295, MIPOL1, FGD6, VPS13B, RREB1, ATAD2B, N4BP2L2, RP11-317B17.4, DOCK1, ALPK1, FSIP2, FCF1P5, ATXN1, BNIP3P42, PPP1R8P1, TULP4, UBR2, DDX60L, HERC2, SNTN, RP11-453N18.1, RPL12P20, MED13L,
LRBA, PCDHGB9P, RP13-36G14.3, ALDH7A1P1, CCNL2P1, RELCH, HIPK3, GOLGA4, ZSCAN30, RP11-73E6.2, VNN3P, AC005042.2, LRP6, KYNU, ULK4, RPS26P21, RP11-114N19.5, NBAS, TFPI, ATG2B, DYRK1A, ARFGEF1, AC003989.3, RP11-848G14.5, RALGAPA2,
RP11-629O1.3, MDM4, RPS12P5, ATP1B1P1, TRRAP, ARL17A, KMT2A, CTD-2339M3.1, HDAC1P2, CENPC, RP11-17E4.1, PIKFYVE, NCOA2, DNAH7, RPL17P3, KDM4C, AP000857.2, FOCAD, SPG11, AVL9, SETBP1, ZNF721, LARP4B, CRYBG3, AKAP11,
TAS2R30, RP11-106E7.1, CLDN20, THADA, PIK3C2A, RP11-619A10.1, DDX18P5, NR3C2, ATXN7, CHCHD4P5, SPATA6L, HINT2P1, SLMAP, LECT2, RP11-680L20.1, RP11-342L8.2, LRRTM2, PLEKHA5, AC104058.1, ZNF507, APLF, RP11-476C8.2, ZDHHC21, TET2, RP11-277I20.2,
ZNF621, ZNF280D, RP11-73M18.11, SLC2A3P2, RP11-528A10.2, PRSS48, CWF19L2, ATRX, BRWD1, RP11-632K20.7, CTD-2553L13.7, FBXO25, POLR3DP1, CCT4P2, APOL4, AC069063.2, ACOT11, NMNAT1P1, SFT2D2, CLASP2, TASOR, RP11-420K10.1, TAS2R13, COX5BP3, CARINH,
DOCK5, MPDZ, CYP3A5, PRTG, INO80D, OTUD4P1, SLC2A3P4, RP11-164H5.1, ZNF644, AKAP13, ZFYVE9, DNM1P47, RBM12B, NDUFA3P2, PRR14L, KAT6B, ASTN2, NKTR, SLA, SUMO2P8, AC007000.10, TRPS1, ZC3H11D, ANKRD26, MRTFB
